Organism: Homo sapiens
Source: miEAA, miRTarBase mature

microRNAs (68):
- hsa-miR-18a-5p
- hsa-miR-365a-3p
- hsa-miR-215-5p
- hsa-miR-126-3p
- hsa-miR-103a-3p
- hsa-miR-20a-5p
- hsa-miR-181a-5p
- hsa-miR-29b-3p
- hsa-miR-15a-5p
- hsa-miR-34a-3p
- hsa-miR-503-5p
- hsa-miR-125a-5p
- hsa-miR-98-5p
- hsa-miR-1915-3p
- hsa-miR-15a-3p
- hsa-miR-195-5p
- hsa-miR-211-5p
- hsa-miR-224-5p
- hsa-miR-204-5p
- hsa-miR-451a
- hsa-miR-375-3p
- hsa-miR-9-5p
- hsa-miR-21-5p
- hsa-miR-16-5p
- hsa-miR-1284
- hsa-miR-33b-5p
- hsa-miR-429
- hsa-miR-96-5p
- hsa-miR-34c-5p
- hsa-miR-30b-5p
- hsa-miR-24-2-5p
- hsa-let-7a-5p
- hsa-miR-184
- hsa-miR-190b-5p
- hsa-miR-34a-5p
- hsa-miR-200c-3p
- hsa-miR-449a
- hsa-miR-34b-5p
- hsa-miR-181b-5p
- hsa-miR-7-5p
- hsa-miR-182-5p
- hsa-miR-15b-5p
- hsa-miR-34b-3p
- hsa-miR-17-5p
- hsa-miR-497-5p
- hsa-miR-139-5p
- hsa-miR-494-3p
- hsa-miR-630
- hsa-miR-29c-3p
- hsa-miR-135a-5p
- hsa-miR-200b-3p
- hsa-miR-26a-1-3p
- hsa-miR-29a-3p
- hsa-miR-148a-3p
- hsa-miR-376c-3p
- hsa-miR-153-3p
- hsa-miR-448
- hsa-miR-16-1-3p
- hsa-miR-708-5p
- hsa-miR-181c-5p
- hsa-miR-192-5p
- hsa-miR-136-5p
- hsa-miR-125b-5p
- hsa-miR-143-3p
- hsa-miR-205-5p
- hsa-miR-181d-5p
- hsa-miR-206
- hsa-miR-196b-5p

microRNA set: BCL2
